GO term: L-seryl-tRNA(Sec) kinase activity
Species: Canis lupus familiaris
Database: Gene Ontology annotations
Description: Catalysis of the reaction: ATP + L-seryl-tRNA(Sec) = ADP + O-phospho-L-seryl-tRNA(Sec).
Identifier: GO:0043915
Synonyms: O-phosphoseryl-tRNA(Sec) kinase activity
Parent terms: is a kinase activity; is a phosphotransferase activity, alcohol group as acceptor; is a catalytic activity, acting on a tRNA
Aspect: molecular function
Evidence codes: IEA electronic annotation

Genes annotated directly (1):
- PSTK (phosphoseryl-tRNA kinase): enables, IEA
